GO term: lead ion transport
Species: Gallus gallus
Database: Gene Ontology annotations
Description: The directed movement of lead (Pb) ions into, out of or within a cell, or between cells, by means of some agent such as a transporter or pore.
Identifier: GO:0015692
Parent terms: is a metal ion transport
Aspect: biological process
Evidence codes: IEA electronic annotation

Genes annotated directly (1):
- SLC11A2 (solute carrier family 11 member 2): involved in, IEA
